CCZ1B (Homo sapiens): relations recorded in MSigDB transcription factor motif sets

CCZ1B has its expression controlled by ELK1; GABPA; GABPB2; SP1.